Organism: Homo sapiens
Source: Enrichr library DepMap CRISPR GeneDependency CellLines 2023
Set type: genes whose CRISPR knockout reduces the fitness of a cancer cell line
Resource: https://depmap.org/

Genes (181):
ACSL3, ADAM11, AIFM1, AKR1B15, AKR1D1, ALG5, AMY2A, ANKRD11, AP1G2, APEX2, AQP7, ARHGAP11A, ARMC5, ARMH1, ATRN, AVPR1A, BET1, BICDL2, BLTP2, BMI1, BRAT1, BRCA1, BRD2, CDC25B, CDCA3,
CDK6, CEND1, CHST8, CIRSR, CNOT9, COG2, COG7, COP1, CRACDL, CRYGD, CSDE1, CSH2, CTAGE9, CTDNEP1, DDA1, DET1, DIDO1, DNM3, EEFSEC, ELMO2, ENPP7, EXOC8, EXT1, EXT2, EXTL3,
FAAP20, FAF2, FBLIM1, FERMT2, FGFR1, GAB2, GET4, GOLGA8M, GPAT2, GUCA2A, H2BC3, H3-3B, HAO2, HAPLN2, HAPSTR1, HJV, HOXD13, INHBE, ITGAV, ITGB5, JAZF1, JMJD6, KCNA10, KIF2C, KLF17,
KMT2D, KMT2E, LAMTOR1, LAMTOR4, LCE3A, LLPH, LMNB1, LRRC37A2, MAP10, MAPKAP1, MARCHF5, MBNL1, MBTPS2, MEMO1, MGAT1, MIX23, MMGT1, MT1F, MZT2A, NASP, NCKAP1, NDE1, NFATC2IP, NFE2L3, NSRP1,
NUP58, NUTM2A, OR10G2, OR4C46, OR4K1, OR4N2, PABIR1, PC, PDCL, PIK3CB, PLEKHM1, PNISR, PNKP, PRPF39, PRRC2A, PSMG1, PTBP1, PTK2, PYM1, RAB7A, RABIF, RBM10, RGPD4, RICTOR, SAMD4A,
SAMD4B, SCG5, SEC62, SEPSECS, SLC35B2, SMTN, SNRPA, SOWAHC, SPAG5, SPECC1L, SPTLC2, SPTSSA, STAMBP, STARD7, STH, STRIP1, SUZ12, TACC3, TAF1D, TEAD1, THOC6, TIPARP, TLN1, TMEM230, TMEM41B,
TMSB10, TNKS, TOX4, TPM4, TRAPPC2L, TSPYL5, TXNRD1, UBA5, UBE2H, UBE2V1, UFC1, UFM1, UNC50, VCL, VOPP1, VPS16, VPS35L, VPS39, VPS52, VTI1B, WAC, WDR73, WWTR1, XTBD1, ZBTB39,
ZBTB7A, ZC3H13, ZEB2, ZNF468, ZNF532, ZNF593

Set: SNU-349
